Gene set: Nucleus sagulum
Species: Mus musculus
Database: Enrichr library Allen Brain Atlas
Set type: genes expressed above or below the brain average in a brain structure
Resource: http://www.brain-map.org/

Up-regulated or higher (301):
Abca9, Abcc1, Abcc6, Abhd15, Abo, Adamts7, Adgrg6, Aebp1, Ahnak, Amn, Angptl3, Ankib1, Ankrd16, Ankrd44, Anxa2, Ap1m2, Apba1, Apoc4, Aqp2, Aqp5, Arl9, Arsi, Art1, Atp13a5, Awat2,
Barx1, Bcas1, Bfsp1, Bmp2, Bnc2, Bst1, C11ORF86, C11ORF94, C12ORF29, C14ORF93, C15ORF40, C16ORF70, C19ORF38, C1ORF111, C1ORF185, C1ORF52, C4ORF36, C5ORF28, C5ORF46, Ca9, Calcrl, Card11, Catsperg2, Ccdc82, Cd209b,
Cd300a, Cdh4, Cdk1, Cfi, Chrna9, Chst9, Chtf18, Clec11a, Clvs2, CMTM2, Cnot6, Col1a1, Col4a6, Commd1, Comtd1, Cop1, Crispld2, Crybb1, Crybb2, Csf2ra, Cst5, Cst8, Cxcr5, Cyth2, Cyth4,
Dcaf6, Decr1, Dock5, Dpy19l4, Dpys, Dynlt5, E2f2, Edn1, Efcab9, Efemp1, Egfl8, Fam180a, Fer1l5, Fgf5, Fntb, Foxd1, Gata3, Gata6, Gatad2a, Gcnt2, Gfi1, Gimap6, Gja5, Gjb6, Glyat,
Gng5, Gpc5, Gpr15, Grpel2, Gsc, Gstcd, Gys2, Hal, Higd1c, Hk3, Hoxc9, Hp, Hpgd, Hspb3, Hus1, Ighmbp2, Il18r1, Il1f10, Il1rl1, Il24, Il2ra, Ino80c, Irx2, Irx4, Itgae,
Itgb7, Jmy, Kcnk15, Kcnmb2, KIAA1751, Kif15, KIF4A, Klhdc7a, Klrd1, Krt79, Lancl3, Nrl, Lcp2, Ldlrad3, Lipm, LOC730159, Lrrc19, Lrtm1, Lsm2, LTO1, Ly6g6d, Lyg1, Mad2l1bp, Magee2, Med1,
Meig1, Hgf, Mfng, Mgat4c, Mgp, Mill2, Atr, Mmp10, Mmp27, Mos, Mrc2, Mro, Myl9, Myo1f, Neu4, Neurod4, Nhej1, Nid1, Nid2, Ninj2, Notch3, Npnt, Nr2e3, Nt5c2, Nt5e,
Nup160, Nup210l, Nup42, Nxt2, Olfml3, Opn1sw, Or13d1, Or51f2, Or5i1, Parp10, Parp12, Pax5, Pcca, Pcdha6, Pdcd1lg2, Pdcd2l, Pfn4, Pgk2, Phex, Phldb1, Pign, Pla2r1, Plch1, Pnma3, Ppat,
Prkag3, Prkg2, Ptger4, Pth2r, Pxmp4, Rab39a, Rasa4, Rasip1, Rbm39, Rfesd, Rgs9bp, Rhbdl2, Rhoh, Ripor3, Rnase11, Rnase12, Rnase9, Rnaseh2b, Zfp36, Rnf40, Rpe65, Rpp25, Rpp40, Rps27l, Rtl4,
S100a1, Sema3d, Sema3f, Serpinb13, Spic, Serpinb7, Serpinh1, Sgk2, Sh3tc2, Slain2, Slc12a7, Slc13a1, Slc16a11, Slc16a3, Slc26a11, Slc30a1, Slc43a1, Slc47a1, Slc6a12, Slc6a20b, Smpdl3b, Snx4, Socs4, Spint1, Srgap1,
St14, Stat5a, Stk33, Styxl2, Susd5, Sycp1, Taar9, Thbs2, Thoc1, Tifa, Tirap, Tll1, Tlr3, Tmem216, Tnfrsf18, Trem1, Tspo2, Txk, Ube2l6, Ubl4b, Ubxn2a, Ucn3, Ugt1a1, Ugt2b5, Unc13c,
Unc45b, Upk2, Upp1, Utp11, Vgll1, Vpreb3, Vsig10l, Vsig8, Vtn, Vwf, Wdr54, Wdsub1, Wnt3a, Wnt5b, Wrn, Wt1, Xaf1, Ywhaz, Zdhhc12, Zfhx4, Zfp551, Zfp580, Zfp711, ZNF282, ZNF778,
Znrf4

Down-regulated or lower (300):
Tonsl, TAS2R41, Prok2, Nuf2, Dnai2, Depdc7, Il36a, Syk, Lgr5, Ptbp2, Adam11, Cntnap4, Ilkap, Pou5f2, Plscr4, Ccnl1, Mfsd12, Filip1, Taf9b, Copz1, Apex2, Dlgap5, Mxd3, Alpk2, Shmt1,
Trub1, Jund, Sec16a, Sft2d2, Prkab1, Ripk3, Ppp1r15b, Trpm5, Xirp2, Xrra1, Fam81b, Pdcd6, Cul4b, Btf3l4, Abhd2, Dydc1, Krtcap2, Esyt2, Fsd2, Arl6, Plekhm1, Synpo, Utp25, Apobr, Ddx3y,
Rbbp9, Ucp2, Mrps25, Mgam, Slc10a1, Ppp1r2, Wdr46, Adgrf1, Gnai3, Prap1, Ly6g6c, Irf8, Polr2a, Wdr74, Tgs1, Mycbp, Tbx6, Col4a4, Aarsd1, Arhgap20, Rnf186, Wdpcp, Trpm1, Phox2a, Pid1,
Vhl, Retreg1, Golga5, Rrp12, Psmd13, Riox2, C12ORF10, Tfap2d, Tmem247, Rlim, Fam53a, Cmpk1, Fam117a, Auh, Hoxb1, Lrrc8d, Gimap4, Kdm5d, Tysnd1, Tmem117, Cyp2u1, Srl, Fanci, Adamts6, Tmc4,
C19ORF57, Akr1b10, Blvrb, ZNF408, Prpf18, Pigf, Kctd20, Eif2s1, Mier2, Dnajb7, Hlx, Asb15, Ndufa7, Gucy1b1, Galnt2, Pak1ip1, Kif11, Ostm1, Tm7sf2, RSPH3, Ppcdc, Col2a1, Cftr, Cyb561d2, Ptgs2,
MZT2A, Fosl1, Bicc1, Dedd2, Qrich1, Or4n5, Rnf121, Clps, C15ORF27, Dmbt1, Psors1c2, Fabp3, Aldh1a3, Dnajc14, TAS2R7, Prdx6, Mrtfa, Arpc3, Taf6, Mid1, Gadl1, Foxj3, Tbc1d10c, B3galt1, Mrps23,
Pnpo, Myrip, Slc35d2, Plaat5, Morn1, Plxna2, Gc, Brip1, Aplf, Entpd5, Chmp2b, Lmod3, Ddx47, Rpl35, Zfp628, Chrna2, Evi2b, C22ORF23, Capn3, Uck1, Jpt1, Slc35d1, Mrpl50, Poc1a, Vma22,
OR1S1, Wfdc5, Spcs2, Kcnmb4, Rbfox1, Klhl15, Spmap2, Tada2b, Bcl3, Lin7c, Abhd14a, Atoh8, Rpap3, Top3a, Zmynd15, Naglu, Thnsl2, Fpgs, Galc, Ccndbp1, Pggt1b, Taf12, Onecut2, Adgrf5, Limd1,
Angel2, Nin, Tmem209, Kif5c, Lsm10, Psmb2, Ttc27, Sebox, Alkbh1, Tmed3, Zfp608, Ptpn14, Slc25a19, Bysl, Rpl30, Catsper3, Exoc7, Cryba4, Cfap100, Ccdc117, LOC100130301, Ccdc134, Fam170a, Hoxb3, Asf1b,
Entrep1, Psme3ip1, Nr2c2ap, Fam76a, Lenep, CCL3L3, Osm, Nagk, Mospd2, Ccdc97, Msl3, Psmd8, Ttll9, Bsx, Krt82, Lypd3, Dnaja4, Rtl5, Taf5, Arpc1a, Gnb3, Cables1, Dctn4, Snapc2, Aldh1b1,
Zmym2, Lemd3, Cdc14a, Dnajb4, Tmem121, Itfg2, Lrrc46, Slc35f4, Syt5, Nab2, Cxcl2, Nmur1, Ythdc1, Hsd17b10, Ctdp1, Lrrc57, Rps10, Dusp14, Wbp1, Golgb1, Apom, Zdhhc22, Dcaf10, Slc22a3, Krt17,
Ttl, Cept1, Dusp9, Dbnl, Cxcl3, C9ORF9, Socs3, Cenpn, Adamts18, ZNF790, Hmbs, Pde8a, Xcl1, Exosc4, Fam117b, Marco, Mcm4, Hrh1, Galr2, Cxcr1, Med10, Slc7a5, Zw10, Wnt16, Ankrd61
